# semicircular canal development (GO:0060872)

Organism: Danio rerio
Source: FishEnrichr library GO Biological Process 2018
Set type: genes annotated to a Gene Ontology biological process

Genes (23):
arf1, atp1a1a, bmp2b, cdh2, hnf1ba, igf1ra, igf1rb, ildr1b, jag1b, lmx1bb, nbl1, ncs1a, otogl, otx1, pi4kb, pink1, s1pr2, smo, sox10, sparc, tbx1, tmie, wls
